Gene list: PMC10180618-41598 2023 34847 MOESM1 ESM.xlsx-india DM-genes DMPK
Species: Homo sapiens
Database: Enrichr library Rummagene kinases
Study: PMC10180618
Set type: gene sets mined from supplementary tables of open-access papers
Resource: https://rummagene.com/

Genes (306):
CDK11B, DDAH2, FAF1, SIGLEC6, BZW1, PPP6R3, LANCL1, P4HTM, ZNF735, LILRB2, DHX36, NR4A1, PXN, RPS9, ME3, IFITM3, RAB31, APP, FILIP1L, TRPM8, ANO3, UNC45B, PCBP4, USP3, SLC2A3,
POLI, CD244, VARS2, EXOC3L1, ZNF486, DAPK1, LAS1L, HORMAD1, SEC61A2, MYL7, GOSR2, LILRA3, BIN1, NMU, LMO7, PUS1, PIGG, SYT5, POU2F1, SLC6A9, PPM1B, CCDC154, REXO5, MAMLD1, QTMAN,
GBGT1, SP8, DVL3, NSD2, RLN2, CSF2RB, EPCAM, WDR20, DNAL1, TMEM130, SLC8A3, SMARCE1, RLN1, ABHD16A, TMEM139, LUZP1, USP33, SMN2, LTB4R2, TTLL7, MTUS1, RIC3, C4A, FCER1A, LOXL3,
C1QTNF3, PHF20, ZNF679, TVP23A, PIGT, VPS13D, CDH20, LEPR, LDAF1, ZIC5, SKP2, ZNF831, HOXC12, CDIP1, SLC43A3, RELN, MYADM, ELMOD3, DDX39B, DNM2, RNF17, NBEA, FAM43B, MCM4, ACSS3,
CRY2, ZMYND8, DROSHA, LILRA4, NRP1, RBM39, BRAF, SP9, ZBP1, WDR25, DST, AKAP13, SLC1A3, DACH1, PRUNE2, CCDC150, SAP130, NTRK2, TMEM116, LILRB5, C4B, SERPINE2, MYO1B, SYNM, ZNF746,
CD33, IL1R1, STEAP2, RNGTT, MADD, LSR, CYLD, TRIM39, SHANK3, PON2, SLC4A8, TROAP, MPP7, TUB, TRIM10, MYB, HID1, DHDDS, ARMCX2, PIGX, RAPGEF6, TP73, GCK, COX6C, NGLY1,
CHD4, SPIRE1, SIRPB1, GSDME, SMN1, SLC9A6, LILRB1, ZNF722, DPCD, SUSD1, LILRA1, POU3F3, FUT2, GEMIN2, PTGS1, TRPS1, CELA2B, CNTROB, SEC23B, THOC1, TNF, WAPL, ALOX5, ARHGAP8, RING1,
SREK1, RCBTB1, CDK11A, APBA2, CTTNBP2, CXXC4, AFDN, TMSB4X, PIEZO2, FEZ2, ZWINT, SEL1L3, TYMS, AGPAT1, PTPN3, IFITM2, LILRA6, SAMD14, HLA-DMA, HARS1, SEPTIN6, CCDC186, YIF1A, ERN2, ZNF217,
RTTN, PTPRN2, CCDC93, PMEPA1, CERT1, SIRPG, PORCN, KIFC2, SFRP1, LCORL, DARS2, TSEN15, MICA, TBL3, EEIG1, EVA1C, STRC, CHD3, WDR46, CHEK2, HACE1, SRSF2, EDRF1, EIF3I, EPS8,
RECQL4, CLCN6, SNTG2, PTGFR, DIAPH3, ATP2B1, APOL1, PRPF38B, SLC8A1, BLTP2, SLC4A7, C4B_2, SEPTIN4, ADHFE1, OTUD5, TREX1, SLC2A14, ZC3HC1, MAN2B1, FUT2BP, SMARCB1, DIO1, BRD2, TBCE, SF1,
RASGEF1A, BAG6, PYHIN1, GPANK1, LMNA, NLE1, ACKR2, LHFPL5, TNIK, PROS1, DSC1, CCRL2, SMARCA4, DDX24, TNS2, JPH4, LILRA2, RNF38, RCAN2, SPAG17, ST6GALNAC6, PTK7, PPARD, ADAM9, FOXF2,
MCM10, STRCP1, KLHL36, PLK1, NIBAN3, NPL, TSEN2, EPHB6, GSTP1, IRAG1, STIL, MTRR, RIN2, MFAP5, ATXN7L2, DESI2, ARHGEF26, GPR141, LAMTOR5, KCNA2, CELA2A, MICB, MDM2, CDCA7, ZNF506,
DHX16, STK26, SEC14L1, APOL2, DUOX2, MNDA
